# Pain, Crushing

Organism: Homo sapiens
Source: DisGeNET, all sources
Class: Sign or Symptom

Score 0.3 or more (49):
ADM, AKT1, ALB, AQP1, AVP, BDKRB1, BDKRB2, CACNA2D1, CNR1, COMT, CRH, CSF2, CSF3, DRD2, EDN1, GCH1, GRIN1, HCRT, HGF, NRG1, HOXD1, HRH1, HTR1A, HTR7, IFNA2,
IL1RN, IL2, KNG1, NPPA, NPPB, NPR1, NTSR1, OPRK1, OXT, PDYN, PENK, PNOC, POMC, SLC9A1, TAC1, TNF, TRH, VIP, TRPV1, TRPA1, HTR3B, PROKR1, PLCB1, DISC1

Score 0.1 to 0.3 (1):
- ABCB1 (ATP binding cassette subfamily B member 1)

UMLS: C0458259
